URB1-AS1 (Homo sapiens): relations recorded in MSigDB transcription factor motif sets

URB1-AS1 has its expression controlled by AHR; RXRB; SPI1.